Organism: Escherichia coli K-12
Source: Gene Ontology annotations
Aspect: biological process
Evidence codes: IBA biological aspect of ancestor

Genes annotated directly (1):
- tsaC (L-threonylcarbamoyladenylate synthase): involved in, IBA

Further genes annotated to more specific terms (11):
- alaS (alanine--tRNA ligase/DNA-binding transcriptional repressor)
- dtd (D-aminoacyl-tRNA deacylase)
- ileS (isoleucine--tRNA ligase)
- leuS (leucine--tRNA ligase)
- mnmE (5-carboxymethylaminomethyluridine-tRNA synthase GTPase subunit)
- mnmG (5-carboxymethylaminomethyluridine-tRNA synthase subunit MnmG)
- proS (proline--tRNA ligase)
- thrS (threonine--tRNA ligase)
- valS (valine--tRNA ligase)
- ybaK (Cys-tRNA(Pro)/Cys-tRNA(Cys) deacylase YbaK)
- yeaK (mischarged aminoacyl-tRNA deacylase)

GO term: regulation of translational fidelity
Any process that modulates the ability of the translational apparatus to interpret the genetic code.
Identifier: GO:0006450
Synonyms: regulation of translational accuracy
Parent terms: is a regulation of biological quality
Child terms with annotated genes: positive regulation of translational fidelity (2); aminoacyl-tRNA metabolism involved in translational fidelity (9); regulation of cytoplasmic translational fidelity (2)
